regulation of response to DNA damage checkpoint signaling (GO:1902153)
Mus musculus, miEAA, GO Annotations indirect mature

microRNAs (1):
mmu-miR-335-5p
